altered extracellular signal-regulated Raf/Mek/Erk signaling pathway
Mus musculus, Rat Genome Database Pathway Ontology annotations

A Raf/Mek/Erk signaling pathway that deviates from what its normal course should be. Aberrant Raf/Mek/Erk signaling has been implicated in many types of cancer.

Identifier: PW:0000602
Parent terms: is a the extracellular signal-regulated Raf/Mek/Erk signaling pathway; is a altered mitogen activated protein kinase pathway
Evidence codes: ISO sequence orthology; TAS traceable author statement

Genes annotated directly (4):
- Kras (Kras proto-oncogene, GTPase): TAS PMID:16112461; ISO PMID:18772397; ISO PMID:19078924; 2 more
- Raf1 (Raf1 proto-oncogene, serine/threonine kinase): ISO PMID:17126425
- Map2k1 (mitogen-activated protein kinase kinase 1): ISO PMID:20951313; ISO PMID:21277552
- Braf (B-Raf proto-oncogene, serine/threonine kinase): ISO PMID:17126425; ISO PMID:18098337; ISO PMID:20951313; 1 more
